Organism: Drosophila melanogaster
Source: FlyBase gene groups

Members (8):
CG17760, CG30054, cta, Galphaf, Galphai, Galphao, Galphaq, Galphas

Gene group: Heterotrimeric g-protein alpha subunits (G-SUB-A)
Identifier: FBgg0000463
Parent terms: subgroup of Gtpases (GTPASE); subgroup of Heterotrimeric g-protein subunits (G-SUB)
